Set: TESK1
Species: Homo sapiens
Database: Harmonizome dataset Pathway Commons Protein-Protein Interactions
Description: testis-specific kinase 1. This gene product is a serine/threonine protein kinase that contains an N-terminal protein kinase domain and a C-terminal proline-rich domain. Its protein kinase domain is most closely related to those of the LIM motif-containing protein kinases (LIMKs). The encoded protein can phosphorylate myelin basic protein and histone in vitro. The testicular germ cell-specific expression and developmental pattern of expression of the mouse gene suggests that this gene plays an important role at and after the meiotic phase of spermatogenesis. [provided by RefSeq, Jul 2008] (NCBI Entrez Gene Database, 7016)
Link: http://www.ncbi.nlm.nih.gov/gene/7016
Set type: interacting protein
Association: protein-protein associations from low-throughput or high-throughput protein-protein interaction data
Measurement: association by data aggregation

Genes (14):
- ABCB4 (ATP binding cassette subfamily B member 4)
- ARAF (A-Raf proto-oncogene, serine/threonine kinase)
- CFL1 (cofilin 1)
- HSP90AA1 (heat shock protein 90 alpha family class A member 1)
- HSP90AB1 (heat shock protein 90 alpha family class B member 1)
- PFKL (phosphofructokinase, liver type)
- SPRED1 (sprouty related EVH1 domain containing 1)
- SPRED2 (sprouty related EVH1 domain containing 2)
- SPRY1 (sprouty RTK signaling antagonist 1)
- SPRY2 (sprouty RTK signaling antagonist 2)
- SPRY3 (sprouty RTK signaling antagonist 3)
- SPRY4 (sprouty RTK signaling antagonist 4)
- YWHAB (tyrosine 3-monooxygenase/tryptophan 5-monooxygenase activation protein beta)
- YY1 (YY1 transcription factor)
